Organism: Drosophila melanogaster
Source: Alliance of Genome Resources curated wild-type expression

Genes expressed here (1):
- dsx (doublesex): (adult stage, in situ reporter) PMID:20454565

Structure: adult doublesex msA TN2 (male) neuron
Doublesex-expressing neuron of the adult male that has its cell body in a more anterior part of the mesothoracic neuromere, on the ventral side.
Identifier: FBbt:00047376
Synonyms: doublesex-expressing mesothoracic TN2 neuron A; dsx-msA
Parent terms: is a mesothoracic neuron; is a adult doublesex TN2 (male) neuron
